Organism: Homo sapiens
Source: Harmonizome dataset CCLE Cell Line Gene CNV Profiles (part 1 of 2)
Set type: cell line
Association: gene-cell line associations by copy number variation of gene across cell lines
Measurement: copy number variation by microarray

High copy number (1853):
MAP1S, USE1, PGLS, INSL3, DDA1, PEX11G, FCHO1, F2RL3, JAK3, NXNL1, ANKLE1, BABAM1, ABHD8, USHBP1, FLJ25758, NR2F6, TMEM221, SLC27A1, MYO9B, NWD1, B3GNT3, GTPBP3, MCOLN1, HAUS8, ARHGEF18,
MBD3L2, MBD3L3, MBD3L4, MBD3L5, UNC13A, COLGALT1, NIBAN3, OCEL1, PLVAP, ADGRE4P, SIN3B, TMEM38A, SAXO5, CPAMD8, MRPL34, PNPLA6, ZNF358, MVB12A, BST2, ANO8, LOC100128573, INSR, ZNF557, SPMIP5, PNLIP,
PNLIPRP1, PNLIPRP2, PNLIPRP3, TMTC1, TRUB1, FHIP2A, LINC00865, MIR4295, PCDH11X, TCF7L2, CCDC172, MIR4483, PLEKHS1, DCLRE1A, NHLRC2, CASP7, HABP2, ENO4, HSPA12A, GFRA1, NRAP, SHTN1, EMX2, VAX1, KCNK18,
MIR3663, EMX2OS, SLC18A2, SYS1-DBNDD2, DBNDD2, SYS1, TP53TG5, PIGT, MIR2110, TDRD1, ADRB1, AFAP1L2, CCDC186, VWA2, MATN4, RBPJL, SDC4, CD244, CEP55, MARK2P9, MARCHF5, NUDT9P1, RPP30, ANKRD1, LINC00502,
HTR7, R3HDML, HHEX, ABLIM1, FLJ37201, KIF20B, MIR107, PANK1, PDZD8, ZDHHC6, VTI1A, ACSL5, OSER1-DT, JPH2, OSER1, SLPI, IDE, LIPJ, RNLS, CYP26A1, CYP26C1, TNKS2, PPP1R3C, FGFBP3, CFAP58,
BTAF1, HNF4A, MIR3646, ADA, TTPAL, STK4-DT, TOMM34, YWHAB, PABPC1L, PKIG, PCGF5, MYOF, CPEB3, CYP2C8, SERINC3, CYP2C9, RIMS4, EXOC6, KCNK15, CCN5, CYP2C18, LIPM, SLC16A12, IFIT5, IFIT1,
IFIT1B, LIPN, LIPF, LIPK, KIF11, FITM2, GDAP1L1, LGI1, RBP4, PDE6C, FFAR4, PIPSL, CFL1P1, KLLN, MIR4678, MINPP1, ANKRD22, COLEC10, HELLS, ATRNL1, WFDC5, KCNS1, WFDC12, STK4, PI3,
SEMG2, SEMG1, CLEC4G, CD209, CLEC4GP1, CLEC4M, EVI5L, FLJ22184, LYPLA2P2, LINC01260, CTXN1, TIMM44, SNAPC2, TGFBR3L, HECTD2, HECTD2-AS1, CYP2C19, MIR4679-1, MIR4679-2, FAS-AS1, FAS, ACTA2, IFIT3, IFIT2, LIPA,
LINC00691, NR1D2, FCER2, UBE2E2, FAM245A, NOC3L, TRMT9B, FRA10AC1, PLCE1-AS1, PLCE1, ATAD1, THRB-AS1, MIR4792, THRB, SLC35G1, TBC1D12, STAMBPL1, CH25H, LRRC8E, MAP2K7, PCP2, PET100, XAB2, CAMSAP3, EMILIN3,
LPIN3, PLCG1, CCL25, SMIM7, ELAVL1, CHERP, CALR3, C19orf44, NKIRAS1, RPL15, UBE2E1, FAM32A, CIB3, HSH2D, RAB8A, RETN, STXBP2, TRAPPC5, MCEMP1, SLC35E1, KLF2, AP1M1, OR10H5, OR10H1, SGO1-AS1,
SGO1, RAB5A, EFHB, PP2D1, SEPTIN14P20, PAPSS2, UCA1, SYNGR4, KDELR1, CYTH2, CERS4, LMTK3, NTN5, DBP, CA11, SPHK2, RPL18, SPACA4, SACK1E, BCAT2, FUT2BP, NTF4, LIN7B, CGB8, CGB5,
CGB7, CGB1, CGB2, SNAR-G1, SNAR-G2, C19orf73, KCNJ14, GRWD1, GRIN2D, HRC, TRPM4, PPFIA3, TOP1, CHD6, VENTXP7, FBN3, ENTPD1, FTL, HSD17B14, BAX, DHDH, NUCB1, CGB3, LHB, RUVBL2,
GYS1, HELZ2, CYP4F24P, PPDPF, FNDC11, PTK6, SRMS, EEF1A2, CC2D2B, EPS15L1, TECTB, KAT2B, KCNA7, SNRNP70, GHITM, GPR15LG, RGR, LRIT2, LRIT1, LINC00661, OR10H4, MIR346, CHRNA4, EMP3, CABP5,
PLA2G4C, TMEM143, ODAD1, ZNF114, MIR4791, NTSR1, SNAR-C3, SNAR-C4, TPRX1, CRX, SULT2A1, CARD8-AS1, LIG1, SNAR-A2, SNAR-A12, SNAR-C5, SNAR-C1, SNAR-C2, SNAR-A1, SNAR-A13, RASIP1, MAMSTR, PCMTD2, FUT1, IZUMO1,
FGF21, LINC00029, LINC01056, MARCHF2, ADAMTS10, FUT2, HNRNPM, LINC00659, MIR4324, SOX18, C20orf204, ACSM6, RGS19, LKAAEAR1, NPBWR2, KCNQ2, OGFR, MRGBP, SIGLEC16, COL9A3, DPH3P1, TCFL5, DIDO1, TCEA2, PRPF6,
ZNF512B, SAMD10, UCKL1-AS1, CYP4F11, BHLHE23, PDLIM1, GID8, KANK3, SIGLEC11, SLC17A9, RAB11B, MIR4999, ANGPTL4, RAB11B-AS1, MIR124-3, TPM4, MYT1, PLEKHA4, PPP1R15A, GUCY2GP, MIR4326, ARFGAP1, FLJ16779, OR10H3, YTHDF1,
NKAIN4, BIRC7, MIR3196, MIR4748, TMED1, MIR199A1, C19orf38, RPS28, LINC00858, OR10H2, NDUFA7, LINC00905, CYP4F2, TIMM29, YIPF2, CDHR1, NDUFB7, MIR639, DNAJB1, CLEC17A, TECR, ALDH18A1, CARM1, TCTN3, OPN4,
CYP4F3, COL20A1, ZGPAT, GRID1-AS1, GLUD1, SNCG, ADIRF, MMRN2, NAPSA, KCNC3, KLK5, KLK6, KLK7, KLK4, HAR1B, ELSPBP1, SORBS1, BSPH1, HAR1A, MYH14, SELENOW, EHD2, KCNH8, CARD8, OR7E24,
ZNF699, ZNF559, ZNF177, ZNF559-ZNF177, OR7D4, ZNF266, OR7D2, ZNF317, ZNF414, PRAM1, MYO1F, ACTL9, OR7G3, OR7G1, OR1M1, OR7G2, SNAR-D, SNAR-B2, SNAR-B1, MIR4749, PNKP, ZNF473, CD37, DKKL1, IZUMO2,
TEAD2, MIR647, MIR1914, UCKL1, MIR941-3, MIR941-2, MIR941-1, MIR941-4, SATB1, TPD52L2, ABHD16B, DNAJC5, GMEB2, KLK8, KLK9, KLK12, KLK10, KLK11, CTU1, FUZ, PTOV1-AS1, MED25, PTOV1, SIGLEC7, SIGLEC17P,
CD33, SIGLECL1, LOC63930, CYP4F8, SIGLEC8, RASAL3, ZNF385D, MBD3L1, MUC16, ZNF558, TULP2, GIPC1, PTGER1, ZHX3, SLCO4A1-AS1, SLCO4A1, FLT3LG, SLC17A7, GFY, PIH1D1, KASH5, ALDH16A1, PTH2, KLK3, KLKP1,
ILF3-DT, KLK2, ATG4D, MIR1238, SAMD1, PRKACA, LOC113230, GPR32, SNORD88C, TMEM277P, SNORD88A, SNORD88B, KLK1, ACP4, C19orf48P, OR7C1, ZNF333, MIS18BP1, SNORD12C, SNORD12B, ZFAS1, SNORD12, WAPL, DDX27, ZNFX1,
STAU1, AGAP11, BMPR1A, FAM25A, LDB3, MYBPC2, LRRC4B, ASPDH, JOSD2, SYT3, EMC10, NR1H2, POLD1, GARIN5A, SPIB, SNAR-F, C19orf81, NAPSB, MIR3190, MIR3191, UBE2V1, PEDS1-UBE2V1, PEDS1, BBC3, MEIS3,
BICRA, C5AR2, C5AR1, CCDC9, INAFM1, DHX34, OR7A17, MIR150, SNORD32A, SNORD34, SNORD33, RPL13A, RPS11, SNORD35A, SNORD35B, OR2Z1, SPC24, PSMA7, SS18L1, RRAS, LSM14B, SMARCA4, LIME1, SLC2A4RG, SLC6A16,
ZNF121, ZNF561, ZNF561-AS1, ZNF562, MTG2, PRRG2, PRR12, MIR133A2, MIR1-1HG, MIR1-1, CRMA, ZNF473CR, KLK14, KLK13, SIGLEC9, AP2A1, IGLON5, RLN3, CLDND2, C19orf84, VSIG10L, ETFB, NKG7, LIM2, SIGLEC10,
LOC100129083, CYP4F22, ZNF812P, PGLYRP2, CEACAM18, WIZ, MIR1470, AKAP8L, AKAP8, ASF1B, PKN1, ADGRL1, LOC100507373, HRH3, ARFRP1, TNFRSF6B, RTEL1-TNFRSF6B, RTEL1, STMN3, CSE1L, MIR4751, MIR638, ATF5, QTRT1, ILF3,
TRERNA1, DNM2, ARHGAP35, TMEM160, SLC44A2, MIR125A, MIR99B, MIRLET7E, SPACA6, CDKN2D, CCSER2, KRI1, PALM3, IL27RA, CLEC11A, SHANK1, AP1M2, OR7A5, OR7A10, EPHX3, ADGRE2, BRD4, SPATA2, MIR1257, RNF114,
ADM5, MIR5088, IRF3, ZC3H4, SCAF1, SAE1, NOSIP, CPT1C, ZNF560, SNAR-E, AP2S1, ZBTB46, LDLR, FBXL12, ZNF846, UBL5, PIN1, KPTN, LINC01530, ZNF541, PTGIS, VRK3, TSKS, SLC9A8, SIGLEC6,
SIGLEC12, CCNJ, ADGRE5, MIR3714, ZNF766, MIR643, ZNF480, KCNB1, NUP62, NPAS1, DAZL, ZNF610, TBC1D17, AKT1S1, MIR4750, ZNF490, LOC339862, HAS1, FPR1, PLCL2, PRMT1, BCL2L12, RFX1, DCAF15, CXCL17,
CNFN, LIPE, CIC, PAFAH1B3, MEGF8, TMEM145, PRR19, FCGRT, ZNF426, NOTCH3, FKRP, STRN4, SLC1A5, PNMA8B, CALM3, PPP5D1P, PTGIR, DACT3, GNG8, DACT3-AS1, CEBPB, ENTPD1-AS1, NAPA-AS1, ZNF175, NAPA,
SLC8A2, GRID1, MIR4758, RBBP8NL, KEAP1, PRKD2, MIR320E, CYP2A13, RPS21, CABLES2, SHFL, RDH8, COL5A3, C3P1, PODNL1, CYP2F1, OLFM2, S1PR5, IL4I1, TBC1D5, TMEM205, CCDC159, PLPPR2, RAB3D, SWSAP1,
B9D2, EXOSC5, TMEM91, PREX1, ZNF791, PNMA8A, CCDC8, OSBPL2, SNAI1, PPP2R1A, TSPAN16, ZNF611, ZNF600, ZNF137P, ZNF701, DPH3, OXNAD1, ZNF83, B4GALT5, ZNF880, ZNF528, SIGLEC5, OR7C2, TEKTL1, SLC1A6,
PSG7, CC2D1A, DNASE2, CEACAM1, RCN3, ZNF320, CEACAM8, GSK3A, ERF, ZNF526, DEDD2, CYP2G1P, GRIK5, ZNF574, ANGPTL8, KANK2, PTPN1, GATA5, LINC01270, AXL, HNRNPUL1, CCDC97, MIR4322, EIF3G, DNMT1,
S1PR2, SNORD105, SNORD105B, P2RY11, MRPL4, MIR4323, LOC100505622, ICAM1, PPAN-P2RY11, PPAN, ANGPTL6, POU2F2, ICAM5, ICAM4, ZNF653, ACP5, ZNF627, ELOF1, PRKCSH, ODAD3, CNN1, ECSIT, ELAVL3, RGL3, EPOR,
B3GNT8, BCKDHA, ERICH4, DMAC2, CEACAM7, TGFB1, CD320, ADNP, DPM1, KCNG1, BIRC8, FAM90A27P, MOCS3, ADRM1, ZNF836, FPR2, LAMA5, BCAS4, SNORD41, FBXW9, CCDC91, DHPS, MAN2B1, WDR83, WDR83OS,
OPRL1, TNPO2, GET3, TRIR, ARFGEF2, MIR181D, MIR181C, MIR24-2, MIR27A, BRME1, NANOS3, MIR23AHG, MIR23A, CYP2S1, CASP14, IER2, STX10, NACC1, LYL1, TRMT1, C19orf53, SETMAR, MRI1, YJU2B, ZNF160,
RFTN1, DOCK6, ZNF534, KLK15, MED26, ADGRE3, COLQ, MIR4270, METTL6, CDC37, MIR1181, EAF1, ZNF808, HACL1, SH3BP5-AS1, COL6A4P1, NR2C2, CAPN7, RBSN, FGD5-AS1, MRPS25, SH3BP5, TAF4, FGD5, ZNF577,
ZGLP1, FDX2, RAVER1, ZNF433, ZNF763, ZNF878, ZNF844, ZNF816, ZNF700, ZNF439, ZNF69, GADD45GIP1, RAD23A, KLF1, SYCE2, GCDH, FARSA, CALR, PSG2, MIR645, RTBDN, RABAC1, ATP1A3, MAST1, ZNF625,
ZNF136, MIR4790, NUTM2D, PSG6, LYPD4, DMRTC2, ARHGEF1, RPS19, CD79A, ZSWIM4, ZNF702P, CEACAM3, PSG3, DAND5, SLC6A6, CEACAM5, CEACAM21, CCDC174, CEACAM4, ARL8B, EDEM1, VN1R4, VN1R2, ZNF677, ZNF845,
ZNF221, ZNF765, XPC, LSM3, CHCHD4, TMEM43, TYK2, ZNF525, ICAM3, ZNF226, DDX39A, HOOK2, BEST2, CYP2B6, ZNF564, HACL2, SYDE1, OR1I1, ZNF415, ZNF347, RIPOR3, NANOS2, NOVA2, MIR563, PPP5C,
ZNF233, HIF3A, CCDC61, MIR769, PGLYRP1, GIPR, MIR642B, MIR642A, MIR330, EML2-AS1, EML2, SNRPD2, QPCTL, ANKRD28, ZNF613, DEFT1P2, DEFT1P, PPM1N, VASP, FOSB, RTN2, SUMF1, OPA3, FPR3, GPR4,
BTD, LINC00606, ZNF578, ZNF788P, ZNF20, NOP53, SNORD23, ZNF625-ZNF20, JUNB, RNASEH2A, PRDX2, PSG11, MIR885, SEC13, GHRLOS, GHRL, LINC00852, ZNF441, ZNF491, ZNF440, PARD6B, DKFZP434J0226, IGFL3, IGFL2, IGFL1,
IGFL4, ZNF705G, ZNF44, EGOT, HRH1, FBXO46, LOC388553, DMWD, SIX5, DMPK, BHLHE40-AS1, BHLHE40, BRK1, ZNF823, ZNF833P, GRIP2, PSG1, AIG1, ZNF709, ZNF284, ZNF222, ZNF223, ZNF749, ZNF17, VN1R1,
ZNF155, ZNF45, LOC100505715, ZNF404, ZNF442, ZNF234, ZNF563, SYMPK, ZNF667-AS1, ZNF471, ZNF799, RAD18, ZNF227, FOXA3, ZNF112, IRF2BP1, ZNF235, MYPOP, ZNF649, LHFPL4, ERCC1, POLR1G, ZNF304, TRAPPC2B, ZNF547,
ZNF543, ZNF548, ZNF616, KLC3, SLC6A11, SLC6A1-AS1, FAM194C, ERCC2, LINC00312, GCNT7, RTF2, FAM209B, FAM209A, AURKA, CASS4, CSTF1, TPM3P9, CACNA1A, ZNF180, ZNF816-ZNF321P, ZNF229, ATP9A, CEACAM20, MIMS2, ZNF460,
NUTM2A, SALL4, PEG3-AS1, PEG3, SSUH2, MIMT1, RSPH6A, CAV3, OXTR, FANCD2OS, ZNF321P, LOC401052, CIDECP1, FANCD2, LOC100379224, ZNF225, ZNF224, EMC3, CEACAM6, FGD5P1, TATDN2, ZNF417, ITPR1, ZNF416, ZIK1,
ZNF134, ZNF530, ZNF586, ZNF773, ZNF550, ZNF154, ZNF671, ZNF551, CYP2B7P, ZNF776, PCAT19, MARK4, PDE4A, CKM, BLOC1S3, EXOC3L2, ZNF230, IRGC, ZNF283, ETHE1, ZNF428, SRRM5, ZNF575, ZNF576, CADM4,
PLAUR, IRGQ, PINLYP, XRCC1, VGLL4, ZNF813, ZNF761, ZNF443, IRAK2, BTNL8, LILRP2, ZNF667, NFIX, MIR4533, ZNF841, ZNF614, DEFA1B, DEFA1, ZNF350, ZNF835, SMIM17, GTF2H2, LOC647859, ZNF419, NFATC2,
MIR3194, ZNF772, PPP1R13L, ZNF665, SRGAP3, SLC6A1, WNT7A, THUMPD3-AS1, THUMPD3, SETD5, BRPF1, OGG1, CAMK1, TADA3, ARPC4, ZIM2, ZNF582, MIR4278, AURKC, ZNF805, LINC01020, TPRXL, SRD5A1, TFAP2C, HDAC11,
TENT4A, NUP210, ICE1, PRRT3-AS1, CRELD1, PRRT3, VSTM1, TARM1, MC3R, FKBP1AP1, ZNF542P, ZNF587B, ZNF587, ZNF814, ZNF211, LYPD3, ZNF582-DT, ZNF583, PHLDB3, ZSCAN4, ATP2B2, TRAPPC6A, CLASRP, GEMIN7, ZNF296,
PPP1R37, NKPD1, VHL, KCNN4, SMG9, LYPD5, TAMM41, LINC01018, OSCAR, UBE2QL1, MTMR14, MKRN2, ZFP28, LILRB1, MKRN2OS, LILRB4, CYP4F12, TSEN2, TIMP4, SYN2, PPARG, ZIM3, DUXA, CDH4, ZNF552,
LINC02145, CEACAM22P, ZNF544, MED10, NRG3, OVCH1, ZSCAN1, ZNF135, NCR1, NLRP7, ZNF28, PSG5, FBLN2, ZNF8, CIDEC, JAGN1, IL17RE, IL17RC, LRRN1, ZFP64, ARPC4-TTLL3, TTLL3, RPUSD3, MIR646HG, CPNE9,
TMEM40, TEX101, ZNF264, MYADM, FCAR, NSUN2, ATG7, USP29, CBLN4, LOC646862, ZNF584, LOC100128398, ZNF418, PRG1, CD177, PCMTD1, ZNF549, RAB22A, NLRP5, CFAP90, FASTKD3, NDUFA3, APCDD1L, APCDD1L-DT, ZNF470,
LILRA1, ZNF329, IGSF23, IRX2-DT, IRX2, ZNF432, GRM7, ZNF274, DPRX, CCDC92, ZSCAN22, ZNF615, LOC284379, LINC00620, MIR517B, MIR520G, MIR520D, MIR516B1, MIR518A2, MIR517C, MIR518D, MIR522, MIR521-1, MIR518A1, MIR519A1,
MIR527, MIR520H, MIR516A1, MIR518E, RPL32, SNORA7A, CAND2, TRNT1, CRBN, IL5RA, IRX1, ADAMTS16, CACNG6, CACNG8, MIR935, NLRP2, SULT2B1, SLC27A5, ZBTB45, IQSEC1, MIR4754, ZNF497, A1BG-AS1, A1BG, ZNF837,
PSG8, CYP2A7, MTRR, C12orf71, ZNF256, ZSCAN5B, C19orf18, ZNF606, GALP, NAIP, TAS2R1, HNRNPA1P10, TMC4, CNOT3, LENG1, ZNF132, MBOAT7, RELB, MIR4458, MIR4458HG, MIR4636, LOC729506, ZNF444, TFPT, LOC442132,
PRPF31, MIR1323, MIR498, MIR512-2, MIR512-1, MIR520E, MIR519E, MIR515-1, MIR515-2, MIR523, MIR525, MIR520C, MIR520A, MIR521-2, MIR519D, MIR526A1, MIR524, MIR520F, MIR517A, MIR520B, MIR518C, MIR518B, MIR518F, MIR526B, MIR1283-1,
MIR519C, LILRA2, KIR3DX1, VAPB, ZSCAN18, MIR1283-2, MIR516A2, SNORD123, SNHG18, APOC4-APOC2, APOC4, APOC1P1, APOC2, CLPTM1, MIR4531, TSEN34, MIR519A2, LAIR2, ERGIC2, FAR2, ATP6V0A2, BTNL3, DNAH10, ZNF628, ZNF331,
NAT14, SHISA7, UBE2S, ISOC2, MIR516B2, MIR526A2, ADCY2, CACNG7, PRKCG, ZNF324, ZNF446, ZNF579, FIZ1, ATPSCKMT, GP6, RBM38, SBK2, SBK3, NLRP12, MIR372, MIR373, MIR371B, MIR371A, LILRB5, NLRP13,
ZNF324B, ZNF787, NLRP4, PMEPA1, MIR519B, NLRP8, MIR4532, NLRP11, ZBP1, PCK1, CTCFL, TMEM86B, PPP6R1, APOC1, PVR, LINC01019, ZNF71, LMCD1-AS1, CHMP2A, TRIM28, UBE2M, MARCHF6, CCT5, ANKRD33B, ROPN1L,
CIMIP1, TMEM150B, HSPBP1, SSC5D, RPL28, BRSK1, IL11, KMT5C, COX6B2, TMEM238, GARIN5B, TMEM190, AMER2, NUDT15, ZNF468, MIR4325, SPO11, ZNF524, MTRNR2L3, LMCD1, SUCLA2, BMP7, RAE1, MED21, CNTN4-AS2,
ATP12A, LILRB2, ITM2B, PPP4R1L, FGGY, RB1-DT, CDC42EP5, LENG9, LENG8, MTRF1, MIR5006, RGCC, OR7E37P, NAA16, VWA8-AS1, KBTBD7, VWA8, LINC02249, NUMBL, COQ8B, CENPBD2P, RPS9, APOE, WBP4, CEACAM19,
LAIR1, ZSCAN5A, AKAP11, SHISA2, ZNF664, TNFSF11, SUGT1P3, LILRA4, DAP, RNF6, LOC285692, MIA-RAB4B, RAB4B-EGLN2, EGLN2, RAB4B, MIA, CMBL, ZNF865, PABPC3, CDK8, MIR4756, EPS8L1, KBTBD6, RDH13, CCDC106,
ZNF581, ZNF580, U2AF2, SEMA5A, TM7SF3, TPTE2P1, MED4-AS1, MED4, MIR4752, CEACAM16, MIR320D1, TNNT1, PTPRH, DNAAF3, SYT5, TNNI3, LILRA5, ITPKC, ACTMAP, SUMO1P1, MZF1, BMAL2, LOC100131691, FAM216B, TOMM40,
NECTIN2, BCAM, ERICH6B, ZNF784, SNRPA, SIAH3, ELF1, CBY2, LINC00563, LCP1, RUBCNL, RNU6-66P, LACC1, CCDC122, SLC46A3, CNTN4, MTMR6, EXOSC8, ALG5, MIR621, CHL1, FGFR1OP2, INTS13, CPAP, CPB2,
CPB2-AS1, DOK5, HTR2A, LINC00462, RCBTB2, SLC25A15, MRPS31, BCL3, CBLC, DGKH, PFDN4, SNORA31, TPT1, TTYH1, KCTD4, SLC25A30, LINC00330, TPT1-AS1, STK38L, CSNK1A1L, MTIF3, GTF3A, POSTN, LNX2, SUPT20H,
WASF3, GSX1, POLR1D, TRPC4, GPR12, COG3, C1QTNF9, SPATA13-AS1, MIR2276, POMP, RNF17, TPTE2P6, KIAA1143, KIF15, ZNF501, ZNF502, SPATA13, EPN1, NUP58, RFXAP, LOC439994, MB21D2, PPP1R12C, ZC3H13, SLC7A1,
MAB21L1, CYSLTR2, TPTE2P5, CDX2, LINC00366, LPAR6, IRX4, LINC00571, NHLRC3, EPHA3, UFM1, NRAD1, ZDHHC20, MICU2, SKA3, SAP18, GTF2F2, GPALPP1, LINC00424, LINC00547, MRPL57, ENOX1, SMIM2-IT1, NUFIP1, CYP24A1,
MIPEPP3, FOXO1, SACS, ZNF217, RASL11A, SNORD102, SNORA27, RPL21, ESD, LOC100289650, RNU6-67P, CCNA1, SGCG, TSC22D1-AS1, FLJ33581, MTUS2-AS1, UBL3, NBEA, PDX1, PCOTH, C1QTNF9B, SERTM1, PAN3-AS1, LHFPL6, GGTLC1,
SMAD9, URAD, LINC01194, PAN3, FLT1, MIR564, TMEM42, ZDHHC3, TGM4, MIR4277, NDUFS6, MRPL36, TNFRSF19, MIPEP, PROSER1, FGF9, TOPAZ1, MIR4703, CCDC70, SERP2, LINC00598, LINC00327, ZNF664-RFLNA, USP12, XCR1,
CCR1, TMEM272, PSG10P, DHRS12, LARS2-AS1, WDFY2, SOHLH2, SPART-AS1, CXCR6, EPSTI1, LINC00548, TSC22D1, STOML3, SPART, LARS2, LINC00544, DCLK1, LIMD1, LIMD1-AS1, LINC00332, LINC00297, MEDAG, ZNF35, ZNF660, ZNF197,
SLC6A20, CCR9, GJB6, LATS2, CST2, CST5, KATNAL1, EXOSC7, CDCP1, CLEC3B, TEX26-AS1, BASP1P1, LINC00398, LINC00457, MIR4305, COG6, CAB39L, XPO4, MIR138-1, ATP5F1EP2, LRRC14B, CCDC127, DLEU7, PLEKHG4B, DLEU7-AS1,
RNASEH2B-AS1, MLNR, TMEM158, SETDB2, CDADC1, FNDC3A, RNU6-78P, SACM1L, ST13P4, RXFP2, RTP3, CCR2, CCR5, CCR3, FYCO1, SPRYD7, BLVRB, SDHA, ITPR2, PDCD6, FREM2, HSPH1, RFC3, LTBP4, LINC00426,
LZTFL1, HMGB1, USPL1, CST9L, CST1, ABHD5, ZAR1L, TCAIM, ZNF445, MIR4499, EBPL, NLRP9, KPNA3, MTUS2, EEF1AKMT1, PHF11, FAM124A, CCRL2, LTF, RCBTB1, SERPINE3, MIR5693, AHRR, LILRB3, SLC9A3-OT1

Gene list: PK59
A immortal human cell line cell that has the characteristics: Human cell line derived from pancreatic cancer. TKG0492 (Deposited from Tohoku Univ.). (Cell Line Ontology, CLO_0050100)
